Organism: Danio rerio
Source: Gene Ontology annotations
Aspect: biological process
Evidence codes: ISS sequence or structural similarity

Genes annotated directly (1):
- vcp (valosin containing protein): involved in, ISS

Further genes annotated to more specific terms (2):
- cdk9 (cyclin dependent kinase 9)
- vrk1 (VRK serine/threonine kinase 1)

GO term: regulation of protein localization to chromatin
Any process that modulates the frequency, rate or extent of protein localization to chromatin.
Identifier: GO:1905634
Synonyms: regulation of protein localisation to chromatin
Parent terms: is a regulation of protein localization
Regulates: regulates protein localization to chromatin
Child terms with annotated genes: positive regulation of protein localization to chromatin (2)
